# Limb defects

Organism: Homo sapiens
Source: DisGeNET, all sources
Class: Congenital Abnormality

Score below 0.1, mostly text-mined (66):
TBX5, RPE65, UVRAG, TP63, CKAP4, RAC1, THPO, NIPBL, SALL4, BHLHA9, ARHGAP31, ARSD, FOXL2, RUNX2, CDKN2A, COL1A1, DHODH, DLX5, DLX6, DNASE1L3, FGF8, FGFR1, GJA1, GLI2, HOXA11,
HOXD13, HSPB1, HSPB2, IRF6, LPA, LRP6, LRP5, MID1, MSX1, NOTCH1, PCSK5, NECTIN1, S100A9, SEA, TBX3, TFAP2B, TP53, TWIST1, WNT7A, SEM1, SOX14, KYNU, HSPB3, TBX4, EIF4A3,
CDK2AP2, TXNL4A, SUB1, RPP14, DKK1, LAMTOR2, NSDHL, CRBN, SF3B6, MAP3K20, CHD7, HSDL1, FMN1, SHFM3, SENCR, H3P8

UMLS: C0740404
